Invasive Cutaneous Melanoma
Homo sapiens, DisGeNET, all sources

UMLS: C1708565
Class: Neoplastic Process

Score below 0.1, mostly text-mined (25):
BRAF CDKN2A ACTN4 RND3 CDK4 CMM DDX11 IRF4 CD82 SMAD3 SMAD7 MMP1 NRAS PTX3 SOX10 STAT3 STIM1 TRBV20OR9-2 PLA2G6 AKT3 POSTN CD207 ORAI1 MIR145 MIR211
